GO term: voltage-gated sodium channel activity
Species: Danio rerio
Database: Gene Ontology annotations
Description: Enables the transmembrane transfer of a sodium ion by a voltage-gated channel. A voltage-gated channel is a channel whose open state is dependent on the voltage across the membrane in which it is embedded.
Identifier: GO:0005248
Synonyms: voltage gated sodium channel activity; voltage-dependent sodium channel activity; voltage-gated sodium ion channel activity; voltage-sensitive sodium channel
Parent terms: is a sodium channel activity
Aspect: molecular function
Evidence codes: IBA biological aspect of ancestor; IDA direct assay; IEA electronic annotation; IMP mutant phenotype; ISS sequence or structural similarity

Genes annotated directly (6):
- pkd2 (polycystic kidney disease 2): enables, IBA
- asic4a (acid sensing ion channel subunit family member 4a): enables, ISS
- scn1lab (sodium channel, voltage-gated, type I like, alpha b): enables, IEA
- scn8aa (sodium channel, voltage gated, type VIII, alpha subunit a): contributes to, IMP PMID:15673553 | enables, IMP PMID:16943272; IDA PMID:17623064; IDA PMID:20225246; IEA
- tpcn1 (two pore segment channel 1): enables, IEA
- cacna1fa (calcium voltage-gated channel subunit alpha1 Fa): enables, IBA

Genes annotated directly: enables, IEA; IBA (4):
- scn12aa (sodium channel, voltage gated, type XII, alpha a)
- scn4aa (sodium channel, voltage-gated, type IV, alpha, a)
- scn4ab (sodium channel, voltage-gated, type IV, alpha, b)
- scn8ab (sodium channel, voltage gated, type VIII, alpha subunit b)
